positive regulation of epithelial cell proliferation
Canis lupus familiaris, Gene Ontology annotations

Any process that activates or increases the rate or extent of epithelial cell proliferation.

Identifier: GO:0050679
Synonyms: up regulation of epithelial cell proliferation; up-regulation of epithelial cell proliferation; upregulation of epithelial cell proliferation
Parent terms: is a positive regulation of cell population proliferation; is a regulation of epithelial cell proliferation
Regulates: positively regulates epithelial cell proliferation
Child terms with annotated genes: positive regulation of endothelial cell proliferation (38); positive regulation of keratinocyte proliferation (6); positive regulation of mammary gland epithelial cell proliferation (3); positive regulation of urothelial cell proliferation (1); positive regulation of epithelial cell proliferation involved in wound healing (2); positive regulation of synoviocyte proliferation (1); positive regulation of type B pancreatic cell proliferation (1); positive regulation of lens epithelial cell proliferation (2)
Aspect: biological process
Evidence codes: IBA biological aspect of ancestor; IEA electronic annotation; IMP mutant phenotype; ISS sequence or structural similarity

Genes annotated directly (8):
- C5AR1 (complement C5a receptor 1): involved in, IEA; ISS
- EGFR (epidermal growth factor receptor): involved in, IBA; IEA
- ERBB2 (erb-b2 receptor tyrosine kinase 2): involved in, IBA
- ERBB3 (erb-b2 receptor tyrosine kinase 3): involved in, IBA
- ERBB4 (erb-b2 receptor tyrosine kinase 4): involved in, IBA
- MYC (MYC proto-oncogene, bHLH transcription factor): involved in, IMP PMID:19545562
- PKHD1 (PKHD1 ciliary IPT domain containing fibrocystin/polyductin): involved in, IEA; ISS
- SOX9 (SRY-box transcription factor 9): involved in, ISS

Genes annotated directly: involved in, IEA (9):
- SCAND3 (SCAN domain containing 3)
- HRAS (HRas proto-oncogene, GTPase)
- NR4A3 (nuclear receptor subfamily 4 group A member 3)
- BMP4 (bone morphogenetic protein 4)
- YAP1 (Yes1 associated transcriptional regulator)
- OSR1 (odd-skipped related transcription factor 1)
- TCF7L2 (transcription factor 7 like 2)
- KDR (kinase insert domain receptor)
- FGF10 (fibroblast growth factor 10)

Further genes annotated to more specific terms (50):
CCR3, HMGB1, IGF2, FGFBP1, PDGFB, NOTCH2, CCL26, SOX11, HMOX1, PLCG1, AKT3, ZNF580, PGF, ODAM, THBS4, STAT5A, EGR3, SAAL1, PTPRN, ITGA4, PIK3CD, VEGFC, NUS1, SP1, ECM1,
RREB1, PDPK1, HTR2B, GDF2, FOXE3, VEGFA, TGM1, SCG2, VEGFD, HMGB2, JCAD, CDH13, ZNF703, STXBP4, EXTL3, EGF, PPP1R16B, PRKD2, AGTR1, RTN4, SIRT6, VEGFB, GATA2, WNT5A, CLDN1
